# regulation of post-transcriptional gene silencing

Organism: Macaca mulatta
Source: Gene Ontology annotations
Aspect: biological process
Evidence codes: IEA electronic annotation

Any process that modulates the frequency, rate or extent of the inactivation of gene expression by a posttranscriptional mechanism.

Genes annotated directly (1):
- FOCAD (focadhesin): involved in, IEA

Further genes annotated to more specific terms (20):
- LIN28B (lin-28 homolog B)
- BMP4 (bone morphogenetic protein 4)
- ELOB (elongin B)
- ELAVL1 (ELAV like RNA binding protein 1)
- PUM1 (pumilio RNA binding family member 1)
- F6XRN0
- STAT3 (signal transducer and activator of transcription 3)
- ZFP36 (ZFP36 ring finger protein)
- FMR1 (Fragile X messenger ribonucleoprotein 1)
- ELOC (elongin C)
- TIAL1 (TIA1 cytotoxic granule associated RNA binding protein like 1)
- ZC3H10 (zinc finger CCCH-type containing 10)
- FXR1 (FMR1 autosomal homolog 1)
- DND1 (DND microRNA-mediated repression inhibitor 1)
- TENT2 (terminal nucleotidyltransferase 2)
- TGFB1 (transforming growth factor beta 1)
- PUM2 (pumilio RNA binding family member 2)
- DGCR8 (DGCR8 microprocessor complex subunit)
- TRUB1 (TruB pseudouridine synthase family member 1)
- MAEL (maelstrom spermatogenic transposon silencer)

Identifier: GO:0060147
Synonyms: regulation of posttranscriptional gene silencing
Parent terms: is a regulation of gene expression
Regulates: regulates post-transcriptional gene silencing
Child terms with annotated genes: positive regulation of post-transcriptional gene silencing (10); negative regulation of post-transcriptional gene silencing (10); regulation of post-transcriptional gene silencing by regulatory ncRNA (20)
